# AT5G08750

Organism: Arabidopsis thaliana
Source: AGRIS AtRegNet

Unconfirmed direct targets, activated, PMID 25265867 (1):
- VND7 (vascular related NAC-domain protein 7)
